congenital myasthenic syndrome 22
Rattus norvegicus, Alliance of Genome Resources disease annotations

A congenital myasthenic syndrome characterized by neonatal hypotonia, neonatal feeding problems, and nasal dysarthria and that has material basis in homozygous or compound heterozygous mutation in the PREPL gene on chromosome 2p21.

Identifier: DOID:0080587
Synonyms: CMS22; PREPL DEFICIENCY
Parent terms: is a autosomal recessive disease; is a congenital myasthenic syndrome
Evidence codes: IEA electronic annotation

Associated genes (1):
- Prepl (prolyl endopeptidase-like): implicated via orthology, IEA based on PREPL (Hsa)
